Intermediate B Cell CL0000785
Homo sapiens, Enrichr library Azimuth Cell Types 2021

Set type: marker genes of a cell type
Resource: https://azimuth.hubmapconsortium.org/

Genes (10):
- IGHM (immunoglobulin heavy constant mu)
- RALGPS2 (Ral GEF with PH domain and SH3 binding motif 2)
- IGHD (immunoglobulin heavy constant delta)
- SAILR (survival associated immune regulatory RNA)
- CD79B (CD79b molecule)
- TNFRSF13B (TNF receptor superfamily member 13B)
- AIM2 (absent in melanoma 2)
- MS4A1 (membrane spanning 4-domains A1)
- BANK1 (B cell scaffold protein with ankyrin repeats 1)
- CD79A (CD79a molecule)
